nuclear type mitochondrial complex I deficiency 22
Homo sapiens, Rat Genome Database disease ontology annotations

A nuclear type mitochondrial complex I deficiency that has material basis in homozygous or compound heterozygous mutation in the NDUFA10 gene on chromosome 2q37.3.

Identifier: DOID:0112069
Synonyms: MC1DN22; NDUFA10-related condition
Parent terms: is a autosomal recessive disease; is a nuclear type mitochondrial complex I deficiency
Evidence codes: IAGP association of genotype and phenotype

Genes annotated directly (1):
- NDUFA10 (NADH:ubiquinone oxidoreductase subunit A10): IAGP from ClinVar; IAGP from OMIM; IAGP from ClinVar PMID:21150889; 2 more
